Organism: Drosophila melanogaster
Source: Gene Ontology annotations
Aspect: biological process
Evidence codes: IDA direct assay

Genes annotated directly (1):
- GABA-B-R2 (metabotropic GABA-B receptor subtype 2): involved in, IDA PMID:18667158

GO term: negative regulation of synaptic vesicle fusion to presynaptic active zone membrane
Any process that stops, prevents, or reduces the frequency, rate or extent of synaptic vesicle fusion to the presynaptic membrane.
Identifier: GO:0031631
Synonyms: down regulation of synaptic vesicle fusion to presynaptic active zone membrane; down-regulation of synaptic vesicle fusion to presynaptic active zone membrane; downregulation of synaptic vesicle fusion to presynaptic active zone membrane; negative regulation of synaptic vesicle fusion to pre-synaptic active zone membrane
Parent terms: is a negative regulation of vesicle fusion; is a regulation of synaptic vesicle fusion to presynaptic active zone membrane; is a negative regulation of synaptic vesicle membrane organization; is a negative regulation of synaptic vesicle exocytosis
Regulates: negatively regulates synaptic vesicle fusion to presynaptic active zone membrane
